Organism: Homo sapiens
Source: Gene Ontology annotations
Aspect: biological process
Evidence codes: IBA biological aspect of ancestor; IDA direct assay; IEA electronic annotation; ISS sequence or structural similarity; NAS non-traceable author statement; TAS traceable author statement

Genes annotated directly (7):
- ABL1 (ABL proto-oncogene 1, non-receptor tyrosine kinase): involved in, IEA
- BMP5 (bone morphogenetic protein 5): involved in, IDA (occurs in CL:0000111) PMID:11580864
- EZH2 (enhancer of zeste 2 polycomb repressive complex 2 subunit): involved in, IEA
- SMAD1 (SMAD family member 1): involved in, NAS PMID:9759503
- BMP7 (bone morphogenetic protein 7): involved in, IDA (occurs in CL:0000111) PMID:11580864
- BMPR1A (bone morphogenetic protein receptor type 1A): involved in, TAS PMID:11580864
- PACSIN1 (protein kinase C and casein kinase substrate in neurons 1): involved in, ISS; IBA

Genes annotated directly: involved in, ISS; IEA (4):
ALK, COBL, DAB2IP, PTN

Genes annotated directly: involved in, ISS (4):
ZDHHC15, VLDLR, KHDC3L, LRP8

GO term: positive regulation of dendrite development
Any process that activates or increases the frequency, rate or extent of dendrite development.
Identifier: GO:1900006
Parent terms: is a positive regulation of neuron projection development; is a regulation of dendrite development; is a positive regulation of developmental process
Regulates: positively regulates dendrite development
